Organism: Homo sapiens
Source: LncTarD

Positively regulated targets (1):
- FARSA-AS1 (FARSA antisense RNA 1): Colorectal cancer, transcriptional regulation, cell growth(+);cell stemness(+);cell migration(+);cell invasion(+); PMID 33318478

Negatively regulated targets (1):
- NBAT1 (neuroblastoma associated transcript 1): Gastric cancer, transcriptional regulation, cancer progression(+); PMID 30287498

Regulator (lncRNA or gene): SOX9 (SRY-box transcription factor 9)
